mesp2
Homo sapiens, Harmonizome dataset GeneRIF Biological Term Annotations

mesoderm posterior basic helix-loop-helix transcription factor 2. This gene encodes a member of the bHLH family of transcription factors and plays a key role in defining the rostrocaudal patterning of somites via interactions with multiple Notch signaling pathways. This gene is expressed in the anterior presomitic mesoderm and is downregulated immediately after the formation of segmented somites. This gene also plays a role in the formation of epithelial somitic mesoderm and cardiac mesoderm. Mutations in the MESP2 gene cause autosomal recessive spondylocostal dystosis 2 (SCD02). [provided by RefSeq, Oct 2008] (NCBI Entrez Gene Database, 145873)

Set type: biological term
Association: gene-biological term associations from literature-supported statements describing functions of genes
Measurement: association by literature curation

Genes (3):
DUSP6 MESP2 HES7
